Gene list: MDAMB453-breast
Species: Homo sapiens
Database: Enrichr library Achilles fitness
Set type: genes whose shRNA knockdown changes the fitness of a cancer cell line more than in other lines
Resource: http://www.broadinstitute.org/achilles

Fitness increased (243):
FRAT1 QARS FZD3 ARF5 CD300C RBM19 RNF17 CDKL3 PTPRCAP MPL ZNF658B DYRK1B VHLL RAF1 FCER1A MATN3 RHOA STAT5A SMA4 API5 SLC25A18 HYAL1 ADGRE1 DMAC2L SUB1
IQGAP2 GIMAP5 PCDHGB3 MIF IMPA2 EED MRM2 OR2B2 EXO1 ZNF91 TRIM60 ACADL ACTR2 MMP19 ARF1 GUSBP4 GUSBP2 NSD3 VN1R5 GMIP TSHZ2 PZP CHRD CCL8 ZNF780B
AOC2 MFHAS1 ZNF362 ZBTB17 HNRNPH3 ZNF195 SLC10A6 CENPU AANAT H2BC14 IRF2BP2 SLC5A3 ZNF35 GREB1 GYS2 ATP6V1G2 CCKBR DSCAML1 MAB21L2 H4C11 ENPP5 INSM2 GVINP1 GUSBP15 MDH1B
F11R GUSBP9 PAICS SLC26A2 DECR1 RAB28 TRPM2 DDX5 BAZ2B SAFB RNF138 NAALAD2 RIPK1 CPN1 POLL EMX1 DDX4 H4C16 EPS15 CPT1B XYLT2 ARPC4 RSAD1 OR56B1 CETN3
EMC1 RASD2 STK35 GOLGA4 BBOX1 HS6ST3 COX7B2 MAP3K7CL GOPC ANAPC2 TEC RAC1 EEF1A1 MUC7 TRIM34 ANXA7 ZFP36L2 TGFB1 OLFM1 PKN1 ARSF IL26 CNNM1 OR51T1 KCNJ8
MSH2 COG3 GIMAP1-GIMAP5 ZNF79 MARCO SLA2 USP30 RGS9 NFKBIB TRIM6-TRIM34 LOC100653061 PDE6G MICU2 PCDHGA11 SPOCK1 PEBP1 SGPL1 PNPLA6 SFXN2 TULP3 ABCD2 NDC1 VPS28 GUSBP3 CNNM4
L3MBTL4 SLC1A5 HYLS1 ST13P4 SCARF1 RGS11 KCNH3 CTNNB1 SCYL3 KLK15 H2BW2 KIF16B SPR ALG13 DDX27 AP3S1 PCDHGA5 MBOAT7 SLC33A1 MECP2 SCN1B S1PR2 ACTR3 EGFL6 IL22
MAN1A2 CCDC169-SOHLH2 EPHA4 WIF1 OGFOD1 KCNA6 EIF2B4 COG2 SOHLH2 ZP2 ALDH1B1 RAPGEF1 GNAI2 MARF1 HAL OR1S2 ADAM29 CIRSR F3 ADAM17 MYL4 GALK2 MAPT THRAP3 KISS1R
ZNF222 SEC24C PLCZ1 CXCL16 OR7E5P ZNF658 ADCYAP1R1 OR51F2 DUS2 CSF1 GNA13 H4C12 TRPM5 PIK3R1 GALNT6 SLC6A10P ARSA SLC26A11 CDC42 LSM1 MDM4 ALAS1 JMJD1C ZNF135 TAS2R14
TXNDC8 RCN2 CYP4F22 SRP19 IMPACT RARS2 PPP2R2D OAZ1 CLXN BRWD1 NFRKB AP4S1 TSC1 TAS2R45 ELAVL2 LILRA3 TFAP4 NINJ2

Fitness decreased (337):
ABAT, ABLIM3, ACAD9, ACTC1, ADAMTS18, ADGRD2, ADGRE3, ADORA1, ADSL, AK1, ANK2, ANKRD17, AP2S1, ARHGAP15, ARIH1, ATF4, ATP1A1, ATP1A3, ATP5F1A, ATP5F1C, ATP5MF-PTCD1, ATP5PO, ATXN7, AURKB, BAG6,
BCHE, BCR, BCS1L, BIRC5, BRCA1, BRD4, CACNA1F, CACNA2D2, CAMK1, CAND1, CANX, CAPN7, CARD9, CASP8AP2, CBLL1, CCR7, CCT5, CCT6A, CD207, CDC37, CDC5L, CDK10, CDK13, CDK4, CDK9,
CDKL4, CELA2B, CENPA, CENPF, CHRNB2, CHST1, CHST14, CKAP5, CLASP2, CLIC2, CNGB3, COL5A2, COX10, COX11, COX4I1, COX7C, COX8A, CP, CSE1L, CTDSP1, CTNNBL1, CTR9, CUL1, CYC1, CYP17A1,
CYP2C9, CYP2W1, D2HGDH, DDX18, DHX8, DLAT, DLX6, DNASE1L2, DNM2, DUSP22, DYNC1H1, EBNA1BP2, EIF3F, EIF4A1, EIF4E, EIF5A, EIF5AL1, ELAC2, EME1, EP300, ERBB3, ERBIN, ERF, EXOC2, FGD5,
FIP1L1, FNTA, FOXA1, FOXA3, FOXD4L4, FOXK1, FOXK2, FZD9, G3BP2, GAK, GALNS, GAP43, GATA4, GATAD2A, GPR143, GPR31, GPR83, GPX1, GRK7, GRSF1, GTF2IRD2, GTF2IRD2B, GTF2IRD2P1, GTPBP3, GTPBP4,
GTSE1, GUK1, H2AC15, H2AC17, H2AC6, H2AC8, H2AZ1, H4C13, HCCS, HNF4G, HNRNPK, HNRNPM, HOXA10, HOXD11, HRK, HSDL2, HSPD1, HUWE1, IGF2R, IL1B, IL1R1, INSM1, IREB2, ITGA2B, ITGA4,
ITGAM, ITGB4, KARS1, KCNJ5-AS1, KDM1A, KISS1, KLRB1, KRT13, KRT19, KRT73, LDHB, LHX5, LOC390705, LOC647208, LONP1, LRP3, LRPPRC, MAFK, MAP3K8, MBD6, MED1, MED12, MED28, MED9, MLC1,
MNT, MORC3, MPPE1, MRPL37, MRPL38, MRPS28, MTA1, MXD3, MYBBP1A, MYBL2, MYF6, MYH9, MYL12A, MYL12B, MYLK3, NDUFA10, NDUFA11, NDUFA9, NDUFB2, NDUFB7, NDUFB9, NDUFS1, NDUFS7, NDUFV1, NEB,
NEDD8, NFIC, NIN, NINJ1, NLGN1, NPHP4, NPTN, NUCLEOLIN, NUDT1, NUMA1, NUP205, NUP93, OC90, OGDH, OPN1LW, OPN1MW, OPN1MW2, OR2T1, PAFAH1B1, PCDHB9, PCDHGA10, PEX5, PFAS, PHF11, PIK3CA,
PIK3CD, PLCD3, PLXNA3, PMM1, PMPCB, PNPT1, POLD4, POLG2, POLR1C, POLR2A, PPARGC1B, PPP2CA, PPP2R3B, PRDM10, PREB, PRPF31, PRPF8, PSMA4, PSMB5, PSMB6, PSMC1, PSMC2, PSMC3, PSMC4, PSMD7,
PTGER1, PYROXD1, RAB22A, RAB43, RAP1GDS1, RBBP4, RBM47, RGL4, RNASET2, RNF149, RNPS1, RPGR, RPL34, RPL37, RPS17, RPS6, RREB1, RXRG, SCAP, SCNN1G, SDS, SEC13, SEM1, SEMA5A, SENP3-EIF4A1,
SF3B3, SGCB, SIN3A, SKA2, SLC25A3, SLC25A40, SLC2A5, SLC6A9, SMARCA5, SMARCE1, SMC2, SNRPC, SON, SOX6, SP3, SPDEF, SRRT, SRSF1, SRSF7, SUPV3L1, SUZ12, SYT9, TACC3, TAF2, TAF4,
TAF8, TCOF1, TFAP2A, TFRC, TNFSF15, TOMM40, TOP2A, TP73, TRIM36, TRIM41, TRPM6, TRPS1, TRRAP, TSC22D4, TSHZ3, TUBG1, TUBGCP3, U2AF2, UBA2, UBAP1, UBQLN4, UNKL, UQCRQ, URI1, USP40,
USP5, ZC3H18, ZNF48, ZNF490, ZNF500, ZNF560, ZNF568, ZNF57, ZNF571, ZNF595, ZNF688, ZRANB2
